positive regulation of cytokine-mediated signaling pathway
Macaca mulatta, Gene Ontology annotations

Any process that activates or increases the frequency, rate or extent of a cytokine mediated signaling pathway.

Identifier: GO:0001961
Synonyms: positive regulation of cytokine and chemokine mediated signaling pathway; positive regulation of cytokine mediated signaling pathway; positive regulation of cytokine mediated signalling pathway; up regulation of cytokine mediated signaling pathway; up-regulation of cytokine mediated signaling pathway; upregulation of cytokine mediated signaling pathway
Parent terms: is a regulation of cytokine-mediated signaling pathway; is a positive regulation of signal transduction; is a positive regulation of response to cytokine stimulus
Regulates: positively regulates cytokine-mediated signaling pathway
Child terms with annotated genes: positive regulation of type II interferon-mediated signaling pathway (2); positive regulation of type I interferon-mediated signaling pathway (15); positive regulation of chemokine-mediated signaling pathway (1); positive regulation of interleukin-6-mediated signaling pathway (3); positive regulation of interleukin-4-mediated signaling pathway (2); positive regulation of macrophage colony-stimulating factor signaling pathway (1); positive regulation of tumor necrosis factor-mediated signaling pathway (12); positive regulation of macrophage migration inhibitory factor signaling pathway (2); positive regulation of interleukin-18-mediated signaling pathway (3)
Aspect: biological process
Evidence codes: IBA biological aspect of ancestor; IEA electronic annotation; ISS sequence or structural similarity

Genes annotated directly (2):
- CD74 (CD74 molecule): involved in, IBA; IEA
- GAS6 (growth arrest specific 6): involved in, IEA; ISS

Genes annotated directly: involved in, IEA (4):
- AXL (AXL receptor tyrosine kinase)
- IL7 (interleukin 7)
- PARP9 (poly(ADP-ribose) polymerase family member 9)
- TRIM44 (tripartite motif containing 44)

Further genes annotated to more specific terms (35):
WNT5A, TRIM32, UBE2K, PRKN, ADAM10, TICAM2, MMP8, CASP4, NLRP6, TRIM6, C1QTNF4, CD40, IKBKE, LOC720054, MMP12, LAPTM5, PARP14, TREM2, ZBP1, CSF1, F6Y253, GFI1, RBM47, TRIM56, STING1,
TRAF2, FADD, ADAM17, MAVS, TRIM41, CXCR4, USP27X, RIPK1, TBK1, NLRC5
